ovotestis
Homo sapiens, Harmonizome dataset TISSUES Text-mining Tissue Protein Expression Evidence Scores

A hermaphrodite gonad (as in some scale insects). (BRENDA Tissue and Enzyme Source Ontology, BTO_0000981)

Set type: tissue
Association: protein-tissue associations from automated text-mining of biomedical literature
Measurement: association by text-mining

Genes (57):
- SRY (sex determining region Y)
- DMRT1 (doublesex and mab-3 related transcription factor 1)
- RSPO1 (R-spondin 1)
- CDK20 (cyclin dependent kinase 20)
- SOX9 (SRY-box transcription factor 9)
- ZFY (zinc finger protein Y-linked)
- HSPE1 (heat shock protein family E (Hsp10) member 1)
- FOXL2 (forkhead box L2)
- AMH (anti-Mullerian hormone)
- ERH (ERH mRNA splicing and mitosis factor)
- SKAP1 (src kinase associated phosphoprotein 1)
- FIGLA (folliculogenesis specific bHLH transcription factor)
- MAP3K1 (mitogen-activated protein kinase kinase kinase 1)
- CPD (carboxypeptidase D)
- ATRN (attractin)
- CPE (carboxypeptidase E)
- PSMD4 (proteasome 26S subunit ubiquitin receptor, non-ATPase 4)
- CD38 (CD38 molecule)
- NR0B1 (nuclear receptor subfamily 0 group B member 1)
- CYP19A1 (cytochrome P450 family 19 subfamily A member 1)
- LTB (lymphotoxin beta)
- NR5A1 (nuclear receptor subfamily 5 group A member 1)
- AR (androgen receptor)
- S100A10 (S100 calcium binding protein A10)
- NPEPPS (aminopeptidase puromycin sensitive)
- PCSK1 (proprotein convertase subtilisin/kexin type 1)
- SERPINB8 (serpin family B member 8)
- FURIN (furin, paired basic amino acid cleaving enzyme)
- CTNNB1 (catenin beta 1)
- ANPEP (alanyl aminopeptidase, membrane)
- NR5A2 (nuclear receptor subfamily 5 group A member 2)
- ESR1 (estrogen receptor 1)
- ESR2 (estrogen receptor 2)
- GNRH1 (gonadotropin releasing hormone 1)
- DDX19B (DEAD-box helicase 19B)
- UBC (ubiquitin C)
- SULT1E1 (sulfotransferase family 1E member 1)
- RPS27A (ribosomal protein S27a)
- ACP3 (acid phosphatase 3)
- UBB (ubiquitin B)
- NDUFAB1 (NADH:ubiquinone oxidoreductase subunit AB1)
- XPO1 (exportin 1)
- SOX17 (SRY-box transcription factor 17)
- HSD3B1 (hydroxy-delta-5-steroid dehydrogenase, 3 beta- and steroid delta-isomerase 1)
- IFI30 (IFI30 lysosomal thiol reductase)
- TIE1 (tyrosine kinase with immunoglobulin like and EGF like domains 1)
- CYP21A2 (cytochrome P450 family 21 subfamily A member 2)
- FRY (FRY microtubule binding protein)
- HSD17B1P1 (hydroxysteroid 17-beta dehydrogenase 1 pseudogene 1)
- COX5A (cytochrome c oxidase subunit 5A)
- ANXA2 (annexin A2)
- ALPG (alkaline phosphatase, germ cell)
- ALPL (alkaline phosphatase, biomineralization associated)
- ALPP (alkaline phosphatase, placental)
- AMELY (amelogenin Y-linked)
- AMELX (amelogenin X-linked)
- TP53 (tumor protein p53)
